Compound: WAY-233451
Species: Homo sapiens
Database: Probes & Drugs

Targets (28):
- ALDH1A1 (aldehyde dehydrogenase 1 family member A1): biochemical pActivity 4.9
- AMPC: biochemical pActivity 4.4
- BLM (BLM RecQ like helicase): biochemical pActivity 5.75
- DNAB: biochemical pActivity 4.92
- DUSP6 (dual specificity phosphatase 6): biochemical pActivity 4.44
- FBXO3 (F-box protein 3): biochemical pActivity 4.8
- FFP: biochemical pActivity 4.25
- GAA (alpha glucosidase): biochemical pActivity 4.55
- GAPDH (glyceraldehyde-3-phosphate dehydrogenase): biochemical pActivity 4.42
- HSPA1A (heat shock protein family A (Hsp70) member 1A): biochemical pActivity 4.65
- KDM4E (lysine demethylase 4E): biochemical pActivity 5.1
- KMT2A (lysine methyltransferase 2A): biochemical pActivity 4.9
- L3MBTL1 (L3MBTL histone methyl-lysine binding protein 1): biochemical pActivity 6.5
- LMNA (lamin A/C): biochemical pActivity 7.0
- MAPT (microtubule associated protein tau): biochemical pActivity 5.1
- MASP2 (MBL associated serine protease 2): biochemical pActivity 4.76
- MEN1 (menin 1): biochemical pActivity 4.9
- MEX-5: biochemical pActivity 4.72
- PHKA2 (phosphorylase kinase regulatory subunit alpha 2): biochemical pActivity 4.7
- PKM (pyruvate kinase M1/2): biochemical pActivity 6.2
- POLB (DNA polymerase beta): biochemical pActivity 6.6
- PTPN7 (protein tyrosine phosphatase non-receptor type 7): biochemical pActivity 5.42
- RAD51 (RAD51 recombinase): biochemical pActivity 4.94
- RECQL (RecQ like helicase): biochemical pActivity 5.75
- RORC (RAR related orphan receptor C): biochemical pActivity 5.0
- TGR: biochemical pActivity 5.45
- THRB (thyroid hormone receptor beta): biochemical pActivity 4.62
- USP2 (ubiquitin specific peptidase 2): biochemical pActivity 4.85
